Hengel-Maroofian-Schols syndrome
Xenopus laevis, Alliance of Genome Resources disease annotations

A syndrome characterized by infant or early childhood onset, impaired intellectual development with poor or absent speech, pyramidal signs, microcephaly, short stature, and dysmorphic facial features has material basis in homozygous or compound heterozygous mutation in the BCAS3 gene on chromosome 17q23.

Identifier: DOID:0070408
Synonyms: HEMARS; neurodevelopmental disorder with spasticity, facial dysmorphism, and brain abnormalities
Parent terms: is a autosomal recessive disease; is a syndrome; is a Neurodevelopmental Disorders; is a Muscle Spasticity; is a Craniofacial Abnormalities
Evidence codes: IEA electronic annotation

Associated genes (2):
- bcas3.L (breast carcinoma amplified sequence 3 L homeolog): implicated via orthology, IEA based on BCAS3 (Hsa)
- bcas3.S (breast carcinoma amplified sequence 3 S homeolog): implicated via orthology, IEA based on BCAS3 (Hsa)
